Relations of Homo sapiens OSCAR in MSigDB transcription factor motif sets, through Pathway Commons

OSCAR has its expression controlled by RUNX1.